CZC-25146
Homo sapiens, DSigDB

Evidence: kinase inhibitor profiling, MRC panel

Targets (18):
- MAPK8 (mitogen-activated protein kinase 8): 2.0% of control activity at 10.00uM
- DAPK1 (death associated protein kinase 1): 11.0% of control activity at 10.00uM
- ERBB4 (erb-b2 receptor tyrosine kinase 4): 14.0% of control activity at 10.00uM
- CAMKK2 (calcium/calmodulin dependent protein kinase kinase 2): 10.0% of control activity at 1.00uM; 8.0% of control activity at 10.00uM
- AURKA (aurora kinase A): 9.0% of control activity at 10.00uM
- FLT1 (fms related receptor tyrosine kinase 1): 11.0% of control activity at 1.00uM; 6.0% of control activity at 10.00uM
- AURKB (aurora kinase B): 8.0% of control activity at 10.00uM
- TSSK1B (testis specific serine kinase 1B): 9.0% of control activity at 10.00uM
- MAPK9 (mitogen-activated protein kinase 9): 7.0% of control activity at 10.00uM
- IGF1R (insulin like growth factor 1 receptor): 8.0% of control activity at 10.00uM
- CHEK2 (checkpoint kinase 2): 7.0% of control activity at 1.00uM; 4.0% of control activity at 10.00uM
- MAP3K9 (mitogen-activated protein kinase kinase kinase 9): 8.0% of control activity at 10.00uM
- RPS6KA1 (ribosomal protein S6 kinase A1): 12.0% of control activity at 10.00uM
- PHKA2 (phosphorylase kinase regulatory subunit alpha 2): 8.0% of control activity at 10.00uM
- MAP3K11 (mitogen-activated protein kinase kinase kinase 11): 11.0% of control activity at 10.00uM
- PAK4 (p21 (RAC1) activated kinase 4): 9.0% of control activity at 10.00uM
- MAPK10 (mitogen-activated protein kinase 10): 13.0% of control activity at 10.00uM
- MARK3 (microtubule affinity regulating kinase 3): 14.0% of control activity at 10.00uM
